Organism: Mus musculus
Source: miEAA, miRTarBase mature

microRNAs (1):
mmu-miR-297a-5p

microRNA set: Zfp108
